# gastroesophageal adenocarcinoma

Organism: Homo sapiens
Source: Alliance of Genome Resources disease annotations
Evidence codes: IEP expression pattern

A gastroesophageal cancer that has material basis in abnormally proliferating cells, derives from epithelial cells, which originate in glandular tissue.

Associated genes (1):
- MIR222 (microRNA 222): marker, IEP PMID:25429911

Identifier: DOID:0080375
Synonyms: gastric and esophageal adenocarcinoma; gastro-esophageal adenocarcinoma
Parent terms: is a gastroesophageal cancer; is a adenocarcinoma
